Organism: Homo sapiens
Source: miEAA, miRTarBase mature

microRNAs (49):
hsa-let-7a-3p, hsa-let-7b-3p, hsa-let-7f-1-3p, hsa-miR-106a-5p, hsa-miR-106b-5p, hsa-miR-124-3p, hsa-miR-125b-1-3p, hsa-miR-130b-3p, hsa-miR-142-3p, hsa-miR-17-5p, hsa-miR-181c-5p, hsa-miR-186-3p, hsa-miR-20a-5p, hsa-miR-20b-5p, hsa-miR-27a-3p, hsa-miR-27b-3p, hsa-miR-300, hsa-miR-32-3p, hsa-miR-323a-5p, hsa-miR-33a-5p, hsa-miR-3621, hsa-miR-379-3p, hsa-miR-380-3p, hsa-miR-381-3p, hsa-miR-3924,
hsa-miR-411-3p, hsa-miR-4328, hsa-miR-4477a, hsa-miR-4495, hsa-miR-4666a-3p, hsa-miR-4733-5p, hsa-miR-4775, hsa-miR-5094, hsa-miR-519a-3p, hsa-miR-519b-3p, hsa-miR-519c-3p, hsa-miR-519d-3p, hsa-miR-520d-5p, hsa-miR-524-5p, hsa-miR-526b-3p, hsa-miR-548az-5p, hsa-miR-548t-5p, hsa-miR-605-5p, hsa-miR-656-5p, hsa-miR-744-5p, hsa-miR-876-3p, hsa-miR-93-5p, hsa-miR-98-3p, hsa-miR-98-5p

microRNA set: SGMS1
